POU2F3 (POU class 2 homeobox 3)
Homo sapiens, ChEA3 tissue library, muscle

Content: genes co-expressed with the factor in samples of this tissue

Co-expressed genes (300):
SLFN14, ANKRD66, KRT28, RP11-638L3.4, U91328.2, PKD2L1, CT55, AC015922.5, CFAP210, SPAG6, RP11-339F13.2, SLC2A7, YPEL5P3, GSTA7P, UGT1A9, SETP7, RP11-795H16.2, FCGR2A, SDR42E2, ABHD17AP4, CH17-39B16.2, HBZP1, RBM43P1, RP11-435I10.5, MEP1B,
CHCHD3P3, SETP5, XXBAC-B33L19.15, GBA3, RNF126P1, RP11-644F5.15, ALDOB, TRBV30, RP11-613M5.1, RP11-400G3.5, HNRNPCL4, MIA-RAB4B, CGA, TM4SF4, HMGB3P2, AC092066.6, RP11-382N13.3, IFITM5, CALR3, RPS3AP33, CXCL17, SUMO1P4, TRAT1, C7orf33, AP001258.5,
SOX1, LRRC37A9P, DDX11L16, UGT1A10, CTD-2006C1.10, CPA5, MS4A5, RP11-290H9.2, CREB3L3, FKBP6, FAM221B, GRK1, RP11-727F15.14, AC255093.1, RFPL4AP6, AC004386.4, EEF1E1-BLOC1S5, RPL7P46, CSH1, HNRNPA3P11, RP11-453E17.4, CTD-2561J22.3, LRP2BP, RP11-108O10.8, RP11-54D18.2,
ZNF324B, PGC, DLX6, HNRNPA1P15, CLDND2, HNRNPA1P12, RP11-540D14.8, WDR38, RP11-305B6.1, AC004980.7, HAUS6P3, DMP1, ENPP7, RPS2P45, RP11-578F21.2, RP11-54F2.1, APOF, RP11-564P9.1, FASLG, EMX2, TULP1, AC091492.2, KRT17P1, CH17-270A2.2, AC104389.1,
CTD-3105H18.16, CTD-2158P22.1, MMP13, ING1, HPGDS, ABCB5, ZGPAT, AC083899.1, H2BC7, CTD-2207L17.1, WNT7A, ZBED8, CTD-2006C1.13, H2BC15, FSCN1P1, SPATA31F1, AHSP, PSG3, VSIG8, HMGB3P22, CRH, RP11-167N4.4, KLLN, ELL2P1, PRG2,
RP5-994D16.12, HES7, NEK8, RP11-606M12.1, TOP3BP1, RLN2, CCAR1, RP11-468E2.6, RP11-446E24.4, SCUBE2, AC003002.6, SLC15A1, CTSE, TUBA5P, UBAP2, KCNMB2, CCDC28A-AS1, LIN37, C10orf62, LNP1, RTL1, RPL37AP1, RUNDC3A, RP11-434D2.9, HEMGN,
SEPTIN7P9, BTNL3, SPTA1, ASPDH, H2BC6, C20orf202, RP11-701H24.9, SLC6A19, TMEM107, PUS1, MFSD8, GPR21, KCNA6, NPM1P14, NLRP11, SIAH3, TMC5, MRPL37P1, CERS3, DBP, SPACA6, CTC1, UST, CEP83, PROCA1,
WDR87, METTL15, CTD-2554C21.1, ZNF628, PMS2P7, CCNL1, SUCLG2P2, GCM1, ELF5, GNG3, ARIH2OS, SP5, H3C6, RBMX, CROCC2, DOCK11P1, ZIC4, RP11-628J14.1, C12orf57, H4C15, WRAP53, DPEP1, TSGA13, RANBP1, WBP1,
DKC1, RPL21, NF1P10, H2BC18, CSKMT, NOP58, TRAF6, METTL14, CTD-2647E9.1, CYB5D2, COG8, RAP2CP1, FLT3, H4C16, SLC22A11, ANGPTL8, ABC7-42418200C9.1, HES1, GABRA5, CDC5L, GNL3, GFAP, NAPSA, BLTP3A, CYP3A4,
LRRC37A, TRO, AXDND1, CDHR2, TNFSF9, LRRC37A6P, PHOSPHO1, PRPF3, FGF4, KISS1, PABIR3, MAGED4, H2BC8, PSG6, TMPRSS15, CPB1, ADAMTS7P1, MINDY4, EIF4A2, PSG1, LRRC37A3, RP11-44M6.3, PAQR5, ZNF695, EML6,
SLU7, RPL23AP37, SNHG33, C9orf43, PDE6G, SLITRK2, SFTPA1, SCAND3, RP11-886H22.1, GYPB, RP11-170M17.2, LRRC36, ARHGAP11B, SUGP1, AC003002.4, ABCG2, GBP1P1, RP11-96O20.4, NOP56, S100P, C19orf44, H2AC17, H2AC12, RP11-420K10.1, CYP2B6,
PHB1P19, THEMIS, IGFBP1, ATRIP, H4C9, NPC1L1, HOXA10-HOXA9, AGTR2, POP4, SYCP3, RP11-723O4.6, SLC39A4, LCT, MCEMP1, H3C10, RP1-169K13.3, SPP1, MUC15, SOWAHA, LYPD4, ACSL5, ZNF791, GYPA, CCDC90B, CTD-2245F17.3
